Organism: Homo sapiens
Source: miEAA, miRTarBase mature

microRNAs (3):
hsa-miR-1180-3p hsa-miR-30a-5p hsa-miR-155-5p

microRNA set: C16orf62
